Fanconi anemia
Danio rerio, Alliance of Genome Resources disease annotations

A congenital hypoplastic anemia characterized by progressive pancytopenia with bone marrow failure, variable congenital malformations and predisposition to develop hematological or solid tumors. It is a result of a genetic defect in a cluster of proteins responsible for DNA repair.

Identifier: DOID:13636
Synonyms: Fanconi's anaemia; Fanconi's anemia; Fanconi anaemia; Fanconi anemias; Fanconi hypoplastic anemia; Fanconi pancytopenia
Parent terms: is a congenital hypoplastic anemia; is a DNA Repair-Deficiency Disorders
Child terms with annotated genes: Fanconi anemia complementation group W (1); Fanconi anemia complementation group V (1); Fanconi anemia complementation group T (1); Fanconi anemia complementation group L (1); Fanconi anemia complementation group D2 (1); Fanconi anemia complementation group E (1); Fanconi anemia complementation group U (1); Fanconi anemia complementation group G (1); Fanconi anemia complementation group C (1); Fanconi anemia complementation group F (1); Fanconi anemia complementation group D1 (1); Fanconi anemia complementation group R (1); Fanconi anemia complementation group I (1); Fanconi anemia complementation group P (1); Fanconi anemia complementation group Q (1); Fanconi anemia complementation group N (1); Fanconi anemia complementation group A (1); Fanconi anemia complementation group O (1); Fanconi anemia complementation group J (1); Fanconi anemia complementation group B (1)
Evidence codes: IEA electronic annotation; TAS traceable author statement

Associated genes (34):
- brca2 (BRCA2 DNA repair associated): implicated via orthology, IEA based on BRCA2 (Hsa)
- brip1 (BRCA1 interacting DNA helicase 1): implicated via orthology, IEA based on dog-1 (Cel)
- dhx58 (DExH-box helicase 58): implicated via orthology, IEA based on MPH1 (Sce)
- ercc4 (ERCC excision repair 4, endonuclease catalytic subunit): implicated via orthology, IEA based on RAD1 (Sce), xpf-1 (Cel)
- faap100 (FA core complex associated protein 100): implicated via orthology, IEA based on FAAP100 (Hsa)
- fan1 (FANCD2 and FANCI associated nuclease 1): implicated via orthology, IEA based on fan-1 (Cel)
- fanca (FA complementation group A): implicated, TAS (hg41) PMID:34991062 | implicated via orthology, IEA based on FANCA (Hsa)
- fancc (FA complementation group C): implicated via orthology, IEA based on FANCC (Hsa)
- fancd2 (FA complementation group D2): implicated via orthology, IEA based on FANCD2 (Hsa), Fancd2 (Dme), fcd-2 (Cel)
- fancg (FA complementation group G): implicated via orthology, IEA based on FANCG (Hsa)
- fanci (FA complementation group I): implicated via orthology, IEA based on FANCI (Hsa)
- fancl (FA complementation group L): implicated via orthology, IEA based on Fancl (Dme), Fancl (Mmu)
- fancm (FA complementation group M): implicated via orthology, IEA based on MPH1 (Sce)
- gstm.1 (glutathione S-transferase mu, tandem duplicate 1): implicated via orthology, IEA based on GSTM1 (Hsa)
- gstm.2 (glutathione S-transferase mu tandem duplicate 2): implicated via orthology, IEA based on GSTM1 (Hsa)
- gstt1a (glutathione S-transferase theta 1a): implicated via orthology, IEA based on GSTT1 (Hsa)
- gstt1b (glutathione S-transferase theta 1b): implicated via orthology, IEA based on GSTT1 (Hsa)
- ifih1 (interferon induced with helicase C domain 1): implicated via orthology, IEA based on MPH1 (Sce)
- ifng1 (interferon gamma 1): marker via orthology, IEA based on IFNG (Hsa)
- ifng1r (interferon gamma related): marker via orthology, IEA based on IFNG (Hsa)
- il10 (interleukin 10): marker via orthology, IEA based on IL10 (Hsa)
- prf1.1 (perforin 1.1): marker via orthology, IEA based on PRF1 (Hsa)
- prf1.2 (perforin 1.2): marker via orthology, IEA based on PRF1 (Hsa)
- prf1.3 (perforin 1.3): marker via orthology, IEA based on PRF1 (Hsa)
- prf1.5 (perforin 1.5): marker via orthology, IEA based on PRF1 (Hsa)
- prf1.6 (perforin 1.6): marker via orthology, IEA based on PRF1 (Hsa)
- prf1.7 (perforin 1.7): marker via orthology, IEA based on PRF1 (Hsa)
- prf1.9 (perforin 1.9): marker via orthology, IEA based on PRF1 (Hsa)
- rad51 (RAD51 recombinase): implicated, TAS (sa23805) PMID:28512217
- rad51c (RAD51 paralog C): implicated, TAS (hg65) PMID:34991062
- rigi (RNA sensor RIG-I): implicated via orthology, IEA based on MPH1 (Sce)
- tnfa (tumor necrosis factor a (TNF superfamily, member 2)): marker via orthology, IEA based on TNF (Hsa)
- tnfb (tumor necrosis factor b (TNF superfamily, member 2)): marker via orthology, IEA based on TNF (Hsa)
- usp1 (ubiquitin specific peptidase 1): implicated via orthology, IEA based on Usp1 (Mmu)

Further genes annotated to more specific terms (9):
fancb, fance, fancf, mad2l2, palb2, rfwd3, slx4, ube2t, xrcc2
